Blue module gene list CRC (Normal and Cancer)
Homo sapiens, Enrichr library Enrichr Users Contributed Lists 2020

Set type: gene lists contributed by users
Resource: https://maayanlab.cloud/Enrichr

Genes (747):
APOL4 FAM161A KCNJ1 GATM ZBTB7C GPRIN2 OR4B1 MIR126 BRWD1 PELI2 OR5M3 KCNE3 FNIP2 MIR217 NFIB MIR142 IGLL5 NPY1R QSOX1 NEDD4L RPS19 NAP1L2 OR4S2 IFNG-AS1 MYORG
MYL12B MIR19B2 ECI2 SSTR2 CHST5 NIPSNAP3A NOX4 MIR33A MX1 TAS2R36 SHC3 TMEM72 DYNC2H1 LIMA1 OR4D5 FBXO32 RBMY1C IFNA4 MYOCD MIR487B IFNA5 MIR196A1 IGHA2 MSLN TBX20
CHD9 MIR146A MALRD1 AHSA2P PGM5 SPATA31A6 RNPC3 OR4D10 HOXA13 UGT2B10 PCDHB4 PON3 HSPB6 TAAR1 TTLL7 CCNYL1 RBMY1J SSBP2 DEFB107A MIR411 MIR194-1 OR2Y1 MAB21L2 CCNYL2 SH3BGRL2
PARAL1 RBMY1F RNF133 TLR6 MGAM2 ZFP3 ENDOD1 GHR OR2AT4 HLA-DRB3 EID2B IGKC RTL8B INHBB HOXA5 CCDC89 SCN9A ADRB2 KRTAP13-1 RPS12 OR2AG2 HOXA6 MIR708 TTC6 LRRC66
HOXA2 ENSA ADGRV1 PTPN22 MYRFL RPS6KA6 MTSS1 TRGV5 UGT2B17 GNAI1 CDHR3 RAB11A PLXNA2 TMEM238L HTR1D FOXF2 IFNA17 HOXB13 IL33R HOXB9 SPARCL1 IRF4 FMN2 ACR FCGBP
TMOD2 MT2A CTXND1 XYLT1 TRGV2 SCD MIR802 GREM2 MIR384 TNIK PLA2G4F TAS2R31 LINC01170 NBEAL1 UGDH PCDH20 VHL NAT2 EMB HBD OMD LY6G6D RASGRF2 TUSC3 IFNA14
NRARP ILDR2 IFNA2 OR5M1 ASXL3 EDNRB HOTTIP RLN1 TMSB15A SCN8A ST8SIA1 CNST GPR15 SYNE3 FFAR4 HDAC9 CLDN8 SPATA31A3 TNFSF10 IGHA1 SHISA6 SPP1 SP140L CLIC5 OR51G1
LINC00261 RBMY1D HBB ANKRD44 PREX2 DOCK5 STK38 CASP4 ARHGAP42 UGT2B28 STX19 OR2AG1 TRGV3 IGF2BP1 PPP1R12B NUP58 HMGA2 SV2B IGHG2 NPY4R TAS2R50 THSD4 MTM1 OR5H8 OR1L4
GABRA2 PMEPA1 PCDHB16 CLCA4 UGT2B7 B3GALT1 UGT2B4 SYTL2 SMIM31 TGIF2LX F11 KIDINS220 OR14A16 WNT2 GPRIN3 TENT5C XYLB DCLK1 TSHZ1 ID2 NANS SFMBT2 MIR374C CCDC152 FOXN3
REP15 SH3TC2 NGLY1 KRT6A NME1-NME2 PLG OR2M2 SPATA31A1 HOXB8 APOL1 KIZ HYMAI KCNMB4 TMPRSS3 GCNT1 CHMP1B2P MBOAT2 ADAM22 TMEM81 SP140 IGHV7-4-1 EXOC1L ANKS4B LEAP2 TAS2R7
OR5B2 MINDY2 MUC5B PKM MBNL3 MIR190B TAAR2 DMRTA1 MIR190A ZCCHC10 PDE1A SLITRK6 NAT1 FOXC1 RADX NMRK1 OR2A4 DLX6-AS1 GPR174 HOXB5 PLAG1 ACTBL2 KANSL1 TAS2R45 MRPS21
RPL27 FENDRR OR2A7 GPR33 TMT1A ROR1 MIR455 SCN7A CNGA1 MAPK10 RTL8C HSPB3 ENPEP MIR876 P2RY1 IFNA10 SCN3A CES2 DEFB106B MIR133A1 SLC5A12 ZNF366 GPR151 STAB1 IGLV4-69
MIR29B1 RBMY1A1 HTR1F KCNA3 MERTK MIR31 CAMK2D APOL3 YAE1 MIR1-1 SST TAAR3P NME2 KRTAP13-2 PBX1 IL22 BCL2L15 ETV4 SERPINA7 PDE5A CLDN1 PLA2G10 OR1L6 ZDHHC15 OR9A4
PIGZ PAPPA2 STX2 OR5H1 ONECUT2 RAB3B LYST SPATA31C2 SLC22A23 MIR542 COL10A1 PRKAA2 FAM217A OR8K5 ITGBL1 ANKDD1B IGLV4-60 SFRP2 EPM2AIP1 PCDHB15 SOD3 SGMS1-AS1 TTC9 DENND1B EIF2S3B
TRANK1 BAMBI TAS2R46 PDE3A PCDHGB2 SUGCT ZBTB44 ANKRD40CL TAS2R19 IMPDH1 OR8H2 AKR1B15 OR6B2 MX2 HOTAIRM1 CDKN2B OR2M5 TNFSF4 LYPD8 OR5B3 KAT6B CDC50CP FABP2 RUNX1T1 CCNG2
IL23R MIR1298 SCNN1B SLC30A4 KRT6B ATF7IP2 JAG1 OR52B2 BAG1 DSEL CCL7 TGIF2LY OR5I1 RASEF EXPH5 FABP1 RTL8A MGAT4A OR2J1 DST CHMP1B PRKX IFNA13 PAIP2B POPDC3
OR6C70 PRRG1 OR2J3 ZNF618 TMEM140 PRDX6 TRGV4 IGHM GIPC2 CTSH OR5H15 TMOD3 SAA1 GSKIP SOCS3 STXBP5 HOXB6 OR2M3 CAMK1D PRR15L OR11H7 CALCA IFNA1 APOL2 RBMY1E
CFAP54 AK4 OR4A5 KCTD16 OR1A1 APBA1 OR4A8 OR4C15 DNAAF4 CREM CDKN2A OR6K6 GVINP1 RAG2 LRRC28 ATRX CHST6 PPARGC1B PTK2B MIR148A ASPA PTCH1 PRTG ZMAT1 SNX2
RAB27B RLN2 DCN MIR381 GUCA2B MIR409 AKR1B10 SPATA31C1 ATP11A RASD1 PHYH FIRRE DEUP1 HLA-DRB1 OR2J2 TLN2 B3GALT5 MEG8 AQP1 CCNYL3 SLC46A3 TESC ISX OR10T2 ATOH1
IGFBPL1 PCDHB1 TNFSF15 OR5J2 KRTAP13-4 MT1X PPM1L PRKY HOXA7 OR8D4 TAAR9 TCF21 DMD GFRA1 GTF2IRD2B PAQR8 OR1A2 OR5W2 CD14 MIR378A DERL2 SPATA31A7 RBMY1B HHLA1 IGLV4-3
MIR676 NPY6RP OR4K5 PRR9 EVA1C TCF7 SPATA31E1 PPP1R9A SEMG2 CXCL14 OR2M7 CASP5 TAS2R20 IFNA6 KLHL27 SLC7A2 SACK1B MUC2 BCAP31 OR6C6 ARHGEF5 CMAHP POU5F1B MIR206 IL15
OR5AP2 SORL1 RD3L TENM1 GCNT4 UTY KCNQ3 MTMR3 N4BP2L1 LIN28B STARD13 CD177 MIR130A PTGDR OR13G1 OS9 MBD3L1 CAVIN2 VSTM2A CCDC162P NAALADL2 SORBS2 PRG4 UGT2A3 ST3GAL1
SESN3 XIST TLR3 SEMG1 SLC35D1 DEFB106A HLA-DQA1 OR5AN1 SLC13A2 KRT6C MIR26A2 OR13D1 SPATA31A5 PTGER4 FLT3 OR5M10 OR52I2 DNAJB7 PTPRQ CLDN2 CBFA2T2 GNRH1 MIR135B CDYL2 B3GALT2
AKAP5 OR6C3 FOSB NME2P1 NFASC OR5H2 C4BPA ETHE1 IGHG3 EMCN GXYLT2 EIF2S3 ACAT1 PARM1 CCL28 NPY4R2 MIR186 KCNH1 OR4C11 NT5C3B VN1R5 OR14L1 MIR99A TAS2R40 HLA-DRB5
OR52I1 RAP1A PROS1 TACC1 KIF1C COL4A4 CAVIN4 ACVRL1 SNHG15 FCRL5 FOXF1 OR2AJ1 OR8H3 A1CF UBE2S UGT2B11 PPARG STN1 SNAI1 SLC26A2 PLSCR4 MUC5AC FAS KRTAP24-1 SMIM14
IGHV7-81 IFNA21 TAS2R30 RRAS2 HOXA11 KCNS3 TRPC6 OR4L1 MIRLET7G VN1R17P TAS2R43 CCR2 CCDC50 MOB3B MIR208A OR51T1 FGG SMS FOXQ1 MIR20B PAK3 IFNA16 ZNF704 POU5F1 PLCD1
TRGV8 GTF2IRD2 CALB1 SNHG8 TTC33 FOXP2 IFNA7 SLC2A10 IGHG4 CBX2 RPL10L MS4A14 HKDC1 INSL5 CLRN3 AHNAK2 FMN1 NPSR1 PRR15 PRKACB PLAGL1 PCDH7 BICD1 IL2 SCG2
ATP6V1E2 PCOLCE2 OR8H1 HPSE SLC9A7 DNM1 ADGRL2 HPGD ARHGEF2 NIPSNAP3B TNFSF18 TAB2 PPP2CB PCSK1 CERK PAPOLB SLC2A13 SFRP1 UBD GPR84 MIR30E CTNNA3 HLA-DQA2 AK4P3 GLTP
DEFB107B HLA-DRB4 CCDC32 ID3 MIR208B HMGA1 MIR32 IFNA8 ANK2 TRGV1 ID4 B4GALNT2 CMC2 HOXA9 FOXA1 CD74 SAA2 PPIC EPC1 HMGCS1 FILIP1 ELMO1 PDE1C SOX6 DRD2
OR5V1 MOGAT2 DCLK2 IGLL1 OR5AS1 PCDH10 OR5T3 OR6C76 FGFBP1 IL17A PIAS2 ENTPD5 NRF1 UGT2B15 IGHG1 NUP62CL OR52H1 OR52A5 TAS2R33 FCRL3 BCL2L1 MYL12A
